Disease: hypogonadotropic hypogonadism 22 with or without anosmia
Species: Mus musculus
Database: Alliance of Genome Resources disease annotations
Description: A hypogonadotropic hypogonadism that has material basis in homozygous mutation in the FEZF1 gene on chromosome 7q31.
Identifier: DOID:0090081
Synonyms: FEZF1-RELATED CONDITION; HH22
Parent terms: is a autosomal recessive disease; is a hypogonadotropic hypogonadism; is a Olfaction Disorders
Evidence codes: IEA electronic annotation

Associated genes (1):
- Fezf1 (Fez family zinc finger 1): implicated via orthology, IEA based on FEZF1 (Hsa)
